Organism: Homo sapiens
Source: Harmonizome dataset Pathway Commons Protein-Protein Interactions
Set type: interacting protein
Association: protein-protein associations from low-throughput or high-throughput protein-protein interaction data
Measurement: association by data aggregation

Genes (4):
ACVR1, CCDC85B, SMURF1, TGFBR1

Gene list: DUSP13
dual specificity phosphatase 13. Members of the protein-tyrosine phosphatase superfamily cooperate with protein kinases to regulate cell proliferation and differentiation. This superfamily is separated into two families based on the substrate that is dephosphorylated. One family, the dual specificity phosphatases (DSPs) acts on both phosphotyrosine and phosphoserine/threonine residues. This gene encodes different but related DSP proteins through the use of non-overlapping open reading frames, alternate splicing, and presumed different transcription promoters. Expression of the distinct proteins from this gene has been found to be tissue specific and the proteins may be involved in postnatal development of specific tissues. A protein encoded by the upstream ORF was found in skeletal muscle, whereas the encoded protein from the downstream ORF was found only in testis. In mouse, a similar pattern of expression was found. Multiple alternatively spliced transcript variants were described, but the full-length sequence of only some were determined. [provided by RefSeq, Jul 2008] (NCBI Entrez Gene Database, 51207)
Link: http://www.ncbi.nlm.nih.gov/gene/51207
